Compounds and their targets, Probes & Drugs
Organism: Homo sapiens

PD082939: DHFR (biochemical pActivity 5.68); TYMS (biochemical pActivity 7.27)
PD180274: DHFR (biochemical pActivity 5.7)
PD008269: DHFR (biochemical pActivity 5.7); DFR1 (biochemical pActivity 8.1)
PD183195: DHFR (biochemical pActivity 5.73)
PD183262: DHFR (biochemical pActivity 5.8)
PD095939: DHFR (biochemical pActivity 5.89); FOLA (biochemical pActivity 7.72; cellular pActivity 6.72); DFR1 (biochemical pActivity 7.22)
FANOTAPRIM: DHFR (biochemical pActivity 5.98; cellular pActivity 6.51)
PD183196: DHFR (biochemical pActivity 6.05)
PD039244: DHFR (biochemical pActivity 6.18)
PD011489: DHFR (biochemical pActivity 6.24)
PD061282: DHFR (biochemical pActivity 6.24)
DIAVERIDINE: DHFR (biochemical pActivity 6.28); HTT (biochemical pActivity 4.5); FOLA (biochemical pActivity 6.28)
ICX5608966: DHFR (biochemical pActivity 6.33)
PD182998: DHFR (biochemical pActivity 6.36)
CYCLOGUANIL: DHFR (biochemical pActivity 6.39); FOLA (biochemical pActivity 4.76); PDF (inhibitor)
PD095847: DHFR (biochemical pActivity 6.44); DFRA (cellular pActivity 5.5)
MZPES: DHFR (biochemical pActivity 6.48)
PD086079: DHFR (biochemical pActivity 6.52); GHSR (biochemical pActivity 6.96; cellular pActivity 7.24)
ICX5608965: DHFR (biochemical pActivity 6.55)
PD119558: DHFR (biochemical pActivity 6.56); LMJF06.0860/LMJF_06_0860 (biochemical pActivity 6.01)
Furo[2,3d]Pyrimidine Antifolate: DHFR (biochemical pActivity 6.66); FOLA (biochemical pActivity 6.66); PDF (inhibitor)
PD186586: DHFR (biochemical pActivity 6.9)
DHFR-IN-4: DHFR (biochemical pActivity 6.91); EGFR (biochemical pActivity 6.61); ERBB2 (biochemical pActivity 6.45)
EPIROPRIM: DHFR (biochemical pActivity 6.96); FOLA (modulator; biochemical pActivity 5.58); DHFRI (biochemical pActivity 7.66)
Methotrexate gamma-hydroxamic acid: DHFR (biochemical pActivity 6.96); MMP7 (biochemical pActivity 4.0)
PD081715: DHFR (biochemical pActivity 7.02); LMJF06.0860/LMJF_06_0860 (biochemical pActivity 5.92)
PD119562: DHFR (biochemical pActivity 7.09); FOLA (biochemical pActivity 4.17)
TRIAZINATE: DHFR (biochemical pActivity 7.11); NCOA3 (cellular pActivity 5.13)
PD119560: DHFR (biochemical pActivity 7.12); FOLA (biochemical pActivity 4.57)
P218: DHFR (biochemical pActivity 7.34)
PD061790: DHFR (biochemical pActivity 7.36)
WR-159412: DHFR (biochemical pActivity 7.44)
AR-709: DHFR (biochemical pActivity 7.44); FOLA (biochemical pActivity 7.18)
PD007956: DHFR (biochemical pActivity 7.48)
PD082985: DHFR (biochemical pActivity 7.5); MTR (cellular pActivity 5.09)
PD008341: DHFR (biochemical pActivity 7.58); FOLA (biochemical pActivity 6.89)
PD005594: DHFR (biochemical pActivity 7.6)
CB-3705: DHFR (biochemical pActivity 7.64); FOLA (biochemical pActivity 5.8); TYMS (cellular pActivity 5.57)
PD119730: DHFR (biochemical pActivity 7.65)
PD082369: DHFR (biochemical pActivity 7.75)
